Compound: orciprenaline
Species: Homo sapiens
Database: Probes & Drugs

Targets (11):
- ADRA1A (adrenoceptor alpha 1A): cellular pActivity 5.51
- ADRB2 (adrenoceptor beta 2): agonist; biochemical pActivity 5.32; drug target
- APEX1 (apurinic/apyrimidinic endodeoxyribonuclease 1): biochemical pActivity 4.8
- BLM (BLM RecQ like helicase): biochemical pActivity 5.6
- FBXO3 (F-box protein 3): biochemical pActivity 5.45
- FFP: biochemical pActivity 4.05
- GRK2 (G protein-coupled receptor kinase 2): biochemical pActivity 4.89
- KMT2A (lysine methyltransferase 2A): biochemical pActivity 4.8
- LMNA (lamin A/C): biochemical pActivity 5.25
- MEN1 (menin 1): biochemical pActivity 4.8
- RORC (RAR related orphan receptor C): biochemical pActivity 5.25
